r2 part of anteroventral cochlear nucleus
Mus musculus (genes given as human orthologs), Harmonizome dataset Allen Brain Atlas Adult Mouse Brain Tissue Gene Expression Profiles

Set type: tissue
Association: gene-tissue associations by differential expression of gene across tissues
Measurement: gene expression by in situ hybridization

High expression (1133):
SOX6, PIK3C2A, VSIG10, LPP, C3orf18, KYNU, ACKR5, DYNC1I1, FAM219B, ZFP36L1, ASB11, SAP130, FZD9, PLA2G6, PCGF1, LOC100130301, CHRNA9, VWC2, UNC119B, ACP1, CRYBA2, RHOQ, SERPINB9, CA7, SVEP1,
CYP4F12, ARHGEF12, PITRM1, CD200R1L, TLE3, RANBP10, MAFB, SPRR3, MEI1, ANKRD40, AADACL4, GPR132, LEP, TSSC4, PYCR3, BZW2, SOAT1, OCLN, NFYA, ZER1, CCDC126, KDM6A, CD28, PYGM, DNAJC15,
MUC6, TERB2, TRARG1, EFNB1, TAF6, PLA2G2D, CCDC85A, RTL4, MEX3A, WDSUB1, WHRN, PES1, DOCK2, ATP1B2, SMC1B, ACER2, SCYL1, P2RY13, CXCR5, CHCT1, LPXN, GRK2, TEDC2, TERT, NR1D2,
NGFR, DAB1, ARID5A, FIGNL1, SOBP, FAM174C, TWIST1, CDH3, NFE2, STYK1, COX4I2, FBXL9P, KLC3, FAF1, TXLNA, WDR76, PTH1R, EOGT, MORC1, CCDC117, NSUN5, GGH, KCNK18, PDRG1, ZBTB39,
CDC37, ADCK2, PDS5B, OR51S1, GHSR, HOXB9, SUSD6, RIMS1, GJA5, DVL3, ADA, SLC2A10, GNPDA1, PLAG1, EMX2, MREG, NMNAT2, S1PR3, SOS1, CYP3A5, ZCCHC8, LIFR, CCPG1, POPDC1, RADIL,
HSD17B12, GLDN, TRPT1, ATAD3A, ANXA9, CYP20A1, LMAN2, ADGRF2P, ALKBH4, MYH14, MICALL1, LGALS3, TRIM37, IFNE, PGGT1B, FANCG, GSX1, SAXO2, LRRC8A, ATP6V0A2, SF3B5, ROPN1L, SEMA7A, MMACHC, SLC36A3,
ELOVL2, CNTFR, DDAH2, MALT1, SYNRG, SLC22A4, KANSL3, GOSR1, CMIP, SYNDIG1L, ST7, SH2D4B, AP5S1, ME3, LRRC32, TRPC5, ESAM, BRPF1, RBMX, AOAH, CROT, SLCO4A1, IL25, TMEM120B, TOR3A,
FBLN5, SSC4D, EDAR, SCN10A, GARS1, FMN1, LDHD, VCAM1, MID1IP1, CCDC171, WDR54, CUL5, NDUFC2, EZR, IL17RD, CDC40, PRMT3, LGMN, UBL3, HIGD1B, ADRM1, CPNE3, NFIC, TBX10, ZNF790,
LOC81691, BAX, TBC1D7, DCTD, CKB, TIMM44, ZSWIM1, ADGRG3, IGFBP2, TAS1R2, GTPBP1, GPRC5C, BBOF1, SOS2, KCNQ4, AP5B1, RIMKLA, PPP1R13B, TMEM154, C12orf71, RGS1, ISX, SBSN, KCTD8, BRD10,
OTUD7B, MGAT3, ARHGAP33, GSX2, TMOD4, SIRT5, PAG1, TP53BP2, SEPHS2, WDR62, CWC22, TAS2R40, DHDH, PEX10, PHF3, SPATC1, SLC16A1, FOXD3, BNC2, METTL23, C12orf42, TDRD9, NOL10, TRIM3, ATP5PD,
TMEM108, MMRN2, UBE2D2, MPP3, OSGIN1, THYN1, PCBD2, GNAT3, MCEE, C8B, GAS2L3, GPR33, TEX13A, FTSJ1, CCDC63, WDR5, ZYX, MRS2, RPSA, SLC25A31, MMS19, OR51B6, VSX1, ESRP1, RHBDF2,
CHST14, NOTCH2, NAGA, CYSLTR1, SLC6A17, OTOL1, BCL6, ZKSCAN3, ZNF613, C6orf136, YIPF6, PTPN6, ATL3, CHGB, CDO1, WIPF1, REX1BD, BNIP5, FBLN7, AMMECR1L, GZMA, BOC, ANAPC11, KLHL3, DTX2,
SLC7A10, GLS2, LRRC59, ASIC5, NCKAP5, XKR8, ZBTB7A, EFR3B, BDKRB1, PPP1R17, SDHAF3, TKFC, CUL2, NRM, CYP27A1, RNF207, GPR108, KRT23, TMC8, ATP5MG, DTD2, RASGRP4, CEP295NL, TPCN1, PPARGC1A,
ZNF488, CORIN, LRAT, C1orf116, S100A8, LAMB3, ZNF717, STON1, PRXL2C, C2orf42, LCORL, CKM, TP63, POU2F1, PCDHGB7, PLA2G4D, ACTR6, PVALB, SRGAP2, PTHLH, PGBD1, BOLA3, SPTLC1, ZNF175, ZFP28,
MELTF, ADSS1, NDP, SGMS2, MPP7, DHX34, AGAP3, ADGRG4, RAD51D, TMEM186, FOXC1, SSTR3, XKR5, USP28, EIF2B4, STXBP3, SERF2, ZC3H12B, STMN2, ZDHHC6, GPBAR1, ARMH3, EEF1AKMT2, ING3, SH2B1,
CEP192, POLD4, MRPL13, PTAFR, SSPOP, PIEZO2, MSANTD4, CRYZ, LCP1, COTL1, MTPAP, DHPS, SON, SAA1, WFDC2, TRPM3, SPTA1, ATF6, C1orf21, NOL8, BHLHA9, LRRC26, NUDT9, C6orf47, GLB1L2,
SLC35G1, DENND10, ZNF780A, TFAP2A, APOM, CLMP, XYLB, RUSC2, PPP6R3, SLC46A1, OR52B4, KLRB1, RPGRIP1, TSPAN8, CDH17, COMMD7, ZDHHC5, COXFA4, OTOG, ACY3, PRX, CFAP91, KYAT3, PIR, SNAI1,
SHPRH, SLC16A9, CNTN5, ASTN2, EPS15L1, WDR36, GRXCR2, FOXD1, ABCA8, EIF2AK2, STX18, SERPINF1, ALPK2, PLEK2, EBNA1BP2, SELENOO, KIAA1614, EHD1, GARIN5A, EMILIN3, ATAD2B, STARD13, ZC3H4, PAICS, GRIA4,
CLDN1, ATXN7L1, SACK1H, INHBB, JMJD8, CLDN2, PHLDB2, CCDC157, GCLC, A4GNT, NXNL1, FKBP7, RAD23A, ESCO2, PICALM, OTX2, RBM15B, GOLGA1, PLA2G7, IL6, RPS6KA1, SF3A1, C1orf115, LCN10, CFAP96,
LAG3, SLCO1A2, CLEC16A, OSER1, DGKK, SOST, SPRY1, SLC2A5, REC8, F13A1, FGD2, ESM1, STK32B, ACSM2A, SPHKAP, TAS2R46, DELE1, IL1A, RALGAPA2, TSLIG3A, TAX1BP3, NRARP, KRT14, MANSC4, PPP1R10,
VWA5B1, F2, PGPEP1, ELOVL5, SLC25A19, F5, OCA2, LYRM9, TRMT5, RAI2, HEMK1, HP, UNC13D, KRT4, MICAL3, PDX1, TBC1D4, QRSL1, FIZ1, PGLS, SKI, TNFRSF17, MCRS1, RIBC2, TSEN54,
PTAR1, FCER1A, ZNF502, STK24, TEX12, NAALAD2, MEDAG, COL5A3, SOSTDC1, ZFAND4, MTRR, TSFM, EPN3, RFC2, WDR86, FBXO40, GID8, ATG2A, EPHX1, PIGF, ENPEP, TMC5, VASN, ZBTB42, TMEM120A,
APLP2, PBXIP1, TLL1, TEK, TRPV4, PLA2G2F, SNRK, ALS2CL, DAAM2, C5orf52, TMEM50B, MRPL47, ICOS, KANK4, FOXP3, RDH5, GRIN2C, NOBOX, CCDC83, TMEM225, PROKR1, MTMR9, HES2, ADAMTS8, TJP2,
XCL1, ITGB8, PCDHGA8, PAGR1, LRWD1, NCCRP1, CHD7, MAN2B2, CCT7, CCNI, DHRS3, MIF4GD, SMC6, WFDC1, IRX1, DPPA5, MS4A3, TCN2, DIPK1C, CDC42EP1, SCYL3, NNMT, PFKFB3, ADGRF3, NIBAN1,
CEP70, SDR9C7, GCKR, TMEM174, QRFP, ACE, BMP6, MTHFD1, ZNF521, IL2RB, PCOLCE, C15orf61, SLC35D1, EXOC3L2, SP7, SH3BP1, CD164, LRRC49, APEX2, SPATA31G1, FBXW8, C20orf173, MMP24, COL27A1, VKORC1,
MAP3K14, INCA1, VPS37B, PLA2G5, TMEM98, PPM1J, EPX, ADRB2, NOTCH3, ANKDD1B, ARHGEF19, CHD2, ZSCAN26, GTF2E2, KNDC1, HS3ST2, KNSTRN, SDF2, EDF1, PLEKHG6, CDH15, TNS4, MYBPC1, POU2F3, MRC2,
TLX1, SLC45A3, OR6A2, MRPL17, SFTPA1, AMELY, RAPGEF3, MCOLN3, FUNDC2, BTG1, SHCBP1L, ZUP1, PDHB, COX4I1, PRR15, SDR39U1, PXMP2, ARRB1, ZBTB46, MARF1, NT5M, CLEC6A, ZIC2, SLC25A30, AQP5,
WDFY1, OR52J3, MTUS1, ALKBH5, RBM20, CCDC14, ADGRA2, IGF2BP2, MESP2, CTNNA1, E2F8, WLS, NREP, DHX29, IHH, AKT1, TNFSF12, ZNF687, SFXN5, FAM117A, DHTKD1, LALBA, E2F7, RSBN1, ATP2A3,
LURAP1, LDAF1, CRTAM, NMU, HCN1, ARHGEF6, PAQR4, CXCR6, COL4A6, ELK3, TEX55, SLC2A1, TAX1BP1, HNF1B, KCNE2, F11R, SPMIP3, SLC12A7, TBC1D22B, SP110, STRA6, CD226, PDE6H, ASIC1, POU3F4,
PSPC1, FOSL1, CSRNP2, CLEC12B, ACADVL, PLBD2, LOC102723545, TTLL5, GDF9, LRRC14, GNG13, PACSIN2, FAM107A, KCNK13, SYNE1, RABAC1, NRROS, GPR87, NCAPG, TMEM69, SMPDL3B, STK17B, ACY1, SPTB, ADARB1,
SSH2, ZNF219, IL24, NEUROD1, ELOVL4, OTOP2, CSRNP1, ARL3, NIFK, PATL1, ELAVL3, MICALL2, HEY2, MYOD1, MCCC2, TREM1, SPTBN4, ANKS1A, SCRT1, TRIR, NARS2, E2F1, CIRSR, BIRC5, SH3BP2,
SH3GL2, TMEM234, CNOT9, POLR3E, CYP2F1, HOXC5, BUB1, ST3GAL2, BCAN, TCIM, ANXA5, MAGEB1, FERMT1, NTN4, COX6B2, PCP2, TTLL3, PRKAG3, LPAR2, MYCT1, NIPAL4, RPL18A, TAS2R39, NPC2, ABCA4,
MMP23B, CATSPER1, MSX2, MRPL1, GPX6, ARHGAP25, IL12RB2, LOC100507656, CD82, RHOG, LSAMP, RHOT1, POLR3C, SLC22A14, CCL20, RENBP, ID1, KCTD18, COL9A3, HS3ST1, SYPL2, GUCA1B, MLST8, VWA3A, CDKN1A,
ZNF354C, RNF43, AGPAT2, FAM78A, FGD4, GFY, MAD2L2, PLK5, LRRC1, TEN1, SUOX, ALPL, EXPH5, RBP1, SDCBP, ECRG4, NUDT12, GTF3C4, KLK7, ASB2, IL16, ALG8, CASS4, CBLN3, PLA2G10,
CCL13, ADCY8, MAX, OR51A7, CASQ2, P4HA2, SNAI3, RAB5C, CNKSR3, CIMIP5, IRAK1, TCL1A, PSD2, ZNF317, HIPK2, PLPPR1, FOS, TEAD1, GATA4, FOXR2, SYVN1, DAB2IP, PFAS, AIFM3, KCNC1,
UBXN7, YAE1, SELENOT, BAZ1B, CADM3, ANKRD29, DRC5, HOMER3, TEX2, SERPINA6, FZD4, OOEP, IAPP, RAD21, FLT3, RGS3, MRPL34, SYPL1, ATP4A, C16orf90, CDC42BPA, MTHFD1L, LRRC39, PAX2, RPL28,
STK39, PKN2, ZNF627, SNRNP27, TRIO, YAP1, CAPRIN1, IFFO1, POMC, TMX1, CFAP298, WFDC8, SPMIP5, PLEKHO1, MUC20, ECM2, KRT39, ATP5MJ, TBX19, PITPNM1, SLC9A3, NPL, GBP2, DUSP5, ZIC1,
TPT1, ASCC2, COL8A1, CASZ1, PNPLA7, MPPED2, HIC1, GRID2, OLIG2, BPIFA2, HK2, TNMD, SPINT1, SHMT1, PPM1B, ITIH2, RARB, NABP2, ZBTB17, CD177, GNG5, FGF1, RXFP4, AKT2, CFAP263,
CARD6, PPARG, BOP1, WASHC1, DMRT3, PCSK6, CHN2, ARL4D, SNAI2, SLC9A5, CHIT1, ZKSCAN2, HSPBAP1, PSORS1C2, HIPK1, GRIPAP1, ETV1, RBM38, PRXL2A, GNA14, CACFD1, PUS3, BLNK, TUBGCP4, MEX3D,
ETV2, ANKIB1, LPAR4, RTEL1, INSM1, FAM107B, TAS2R4, APBA1, PFKFB1, NDUFA5, ITPRIPL2, TIMM10B, ST8SIA2, NAF1, GIT2, VWA3B, SOWAHB, UBN2, PAXBP1, UCHL5, TIMP3, MAPKAPK2, GAREM2, MZB1, KANK2,
TRNAU1AP, KCNK10, CCBE1, FOXJ1, FOXP4, S100A9, OR6K2, PTPRR, LGI2, NAPEPLD, SMC3, ADAMTSL5, MTCH2, MRGPRX3, MPHOSPH10, ADGRG7, BBS2, PCDHGA6, GLMP, GEMIN6, AGA, UFM1, CAPRIN2, CRTC2, LNX2,
STIM1, PDGFRL, MS4A5, DQX1, SIK2, HBEGF, ASPN, SUV39H2, APAF1, SLC45A2, TP53INP2, LY6G6C, RRP36, AP3S2, SYT3, DYNLRB2, IQSEC3, RGL3, NCAPH, AP1M1, RCOR2, KAT14, ZNF598, NMNAT1, IQCE,
DBX2, EOMES, FREM1, PCDHGB6, MRPS21, SDAD1, ST6GALNAC2, SH3BP5, OR4D5, ARMC7, SNX27, TAS2R14, CEP76, SMARCA2, GLIPR1L2, ITGB3BP, RFX2, PP2D1, OXTR, PLPP6, MSRB1, TRAF2, ZNF473, CFAP65, HMG20A,
NFATC4, KRT18, DAZ2, MYADM, CCR6, URB1, TIMP4, XAB2, PITX3, CDK5RAP2, TRAM1, TTC16, HR, APPL2, AP1G2, TRPC3, PIK3R3, NACC2, IGLON5, MTRES1, ANK1, ZCCHC9, PINX1, WNT11, ZNF710,
SLMAP, PHLDB1, BLK, PDIA4, CYP4A22, RNFT1, KY, FADS6, PPFIBP2, POLR1E, OR52H1, FMO4, HNRNPU, MORC2, MTCL1, LOC728637, VSIG4, CD74, CSHL1, CTF1, KRT6B, ABHD14B, VEGFC, ABHD16B, SLC37A2,
ALS2, C1QTNF5, PLCB3, SIRT3, TAF4B, CHERP, MDGA1, DOT1L

Low expression (469):
CREG2, OSCP1, TWNK, ATF7, IL17D, FCN1, SUSD5, RNASEL, AGO2, EFNA4, ADH4, JAG2, FAM228A, POM121L2, TNFRSF13C, MID1, MAGOHB, FAM151B, RGS2, RAB26, RAD1, CLCN1, HERC4, NTSR2, TCERG1L,
TTC7A, SPINT4, CD80, LRRC72, RPS6KL1, ODF1, WDR72, CYB5A, AKT1S1, CRELD2, ANTXR2, TMEM238, PNCK, CLSPN, RRP15, EPHA3, FSCN1, ATR, SMURF2, NEIL1, SRR, ENTPD8, GPC2, CACNG4, DCUN1D4,
CYSLTR2, NUDT11, LRRC10, BCR, LY9, SPATA9, N4BP1, ARL16, LPCAT1, GIMAP1-GIMAP5, SLAMF1, COA8, ZDHHC22, DLX4, CHMP1B, SMAD2, FBXO10, GDF15, CEMIP2, ACAP2, ARMCX3, CDHR2, YTHDC2, FLJ22184, ADGRG6,
FBXW2, NPB, SPRED3, NSF, GPD2, MAP4K5, WDR25, IGSF10, ALX3, GOLGA5, RHBDL2, STARD4, SF3B1, KISS1R, ASB4, CLCN2, ZNF513, TIMCC, SPDYA, DENR, NGB, HM13, NRL, PIAS2, UTP14A,
RDH16, FAM76A, TMEM50A, ZNF407, AIPL1, PTPRG, KCTD4, B4GALNT2, CYP1A1, ELF3, RTL1, AFF4, SNTG2, PPP2R1A, TENT5A, MAPKBP1, TMEM87B, ARNT2, RAB40B, SLC35F5, PYCR2, KCTD16, NUP205, MRPS6, FARSA,
DNAAF5, NTN3, CCER1, PDPK1, TFE3, ZNRF4, UNC13A, TRMT10B, ZFP1, AGBL1, ESD, TPO, FUBP3, SLC22A1, NUBP1, KNTC1, COL6A2, CPNE1, WIPI2, OCRL, KIAA0319, ABCB11, CST7, RER1, UBE2G2,
OR4K5, USP21, SNAPC2, MYO1A, SRP14, GPM6A, IL12RB1, RHOV, TMEM131L, TXNDC17, BPIFA3, PFN1, PTOV1, HTT, USP27X, CD180, ALG5, TYRP1, SPRTN, BLOC1S6, PKD1L1, HDGFL3, MAGEB16, CDKL5, L3MBTL1,
FIGN, RAD52, C19orf53, BTG2, PSME1, BRD3, ZFYVE16, VCPKMT, DCP1B, CFAP36, CYLD, NT5C1B, OR2B11, CACYBP, WAC, ATOH1, PRPF18, SPESP1, HNMT, RPS6KA4, TYR, GNGT2, VSTM2B, MBOAT7, LRR1,
NR2E1, SIRT4, SUB1, WRNIP1, PROKR2, NME5, SPEN, MRPS33, RPL21, CPXM1, C11orf96, DGUOK, ARVCF, MCM7, SERPINA12, DDOST, CEP295, UBE2R2, SH3GLB2, CIDEA, CNPY3, WIPF2, PRIMPOL, DOK2, RXFP3,
FARSB, SRD5A2, CNGB3, CASR, NLRC3, NOPCHAP1, C6orf163, PRPF3, GNG4, SLITRK4, SYF2, RTKN2, LRTM2, TOR2A, NECTIN2, ATPAF2, C1GALT1C1, PPP2CB, JPT1, ADGB, PKMYT1, ASB7, SEC61B, MYRF, NEIL2,
ATP6V0E2, ATP2C2, DERL2, CASP6, SUSD2, ZNF76, C15orf40, FNDC9, PRKG2, SBF1, TREM2, TAFA5, CCNA1, PRMT1, RUNX2, PIGN, MAP2K4, FLT3LG, VDR, DPPA2, KCND1, ATP8A1, TMEM82, ESR1, PPP3CA,
PPP1CB, ATP6AP1, TMEM169, ATP2B4, SHC3, AMHR2, GP1BB, HMGB4, ZC3H11D, SACK1B, LRFN3, MYCBP, HGF, SET, STAU2, ORC4, CRPPA, CRYBB3, LOC100505767, GABRR2, CCDC38, HNRNPAB, GPR83, SHC1, CDK10,
DTD1, HPX, ADGRF1, ELFN1, HMMR, TLE4, NPTX2, SACK1F, CBX1, HAP1, PPM1N, TRIT1, TMEM86B, LOC101928991, ORMDL1, BRD1, HJV, SLC1A4, HIKESHI, CAMKK1, CDK4, DTWD2, MID2, TRA2A, GRB2,
DCX, MRGPRE, GLB1L, GSTO2, SMARCA1, NXPH2, DISC1, CTDP1, DUSP7, SLC25A29, VIP, SMAD4, PAK6, NUP160, AGBL2, SIM2, TCF3, PDE8B, NT5C1A, ANKRA2, GET1, PGAM5, OTOS, ZNF569, SREK1,
MYEF2, TRHDE, ZNF483, SLC30A4, GATA1, CFTR, SRSF1, CCDC57, SEZ6L, PITX1, SPATS2L, ELFN2, SCN2A, FBXL2, TLE1, PRKCH, MEOX2, DDC, COG3, ZNF558, TNFRSF11A, PDP1, ARL6IP5, LZTS3, ICA1L,
COX19, MYL4, ZSCAN12, DBNDD2, ZSWIM9, PCCA, B3GNT1, SRSF3, CDK9, NLGN1, MED11, MAOA, CGGBP1, SLC23A2, NACC1, WASHC3, EIF2S2, PCNP, SH3BGRL2, STRN, ENC1, ZNF879, RGCC, CCL5, IQCH,
FBXO25, FAM50A, PLXNA3, XKR9, PNLIP, ADGRA1, ZSWIM6, ATXN7L2, SAXO1, ARHGAP39, PLAUR, OR4E2, VAPA, RAB3GAP1, ALOX15, DOHH, FMR1, ANKRD39, SIMC1, SNRPA1, SERPINA11, TMEM81, SEMA4B, CIB2, ABI1,
LIN28B, SPOCK3, ABI2, ZMYM2, SYNPR, NCOA5, RNPEP, SLC8A1, LBR, SIGIRR, PNMA5, ROBO1, S100A4, GPSM3, RASGEF1A, NEURL1B, TRERF1, GARNL3, CDCA4, ZFR2, FAM3C, ACTR2, STX12, CSMD3, USP29,
GINS1, CENPK, CCNL1, VGF, PGPEP1L, PTPRO, AGL, NFRKB, ZNF773, PGRMC1, CD79B, COMMD1, KMT2E, ATP12A, MAGT1, QPCTL, LRP12, TLE2, BANK1
